ZNF462 (zinc finger protein 462)
Homo sapiens, TransmiR v3, ChIP-seq

Level 1: binding at a predicted promoter (1):
- hsa-mir-12136

Level 2: binding at a promoter supported by high-throughput data (3):
hsa-mir-135a-2, hsa-mir-1251, hsa-mir-5187
